GO term: tachykinin receptor activity
Species: Xenopus tropicalis
Database: Gene Ontology annotations
Description: Combining with a tachykinin neuropeptide and transmitting the signal across the membrane by activating an associated G-protein.
Identifier: GO:0004995
Parent terms: is a neuropeptide receptor activity
Child terms with annotated genes: substance P receptor activity (1)
Aspect: molecular function
Evidence codes: IBA biological aspect of ancestor; IEA electronic annotation

Genes annotated directly (2):
- tacr1 (tachykinin receptor 1): enables, IEA
- tacr3 (tachykinin receptor 3): enables, IEA; IBA
